Relations of Homo sapiens SMC2 in curated interaction databases, through Pathway Commons

SMC2 interacts with ABCC5 (IntAct/BioGRID) [PMID 21988832]; ABCF1 (DIP) [PMID 26751641]; ACACA (BioGRID) [PMID 35831314]; ACE2 (BioGRID) [PMID 36057605]; ACTG1 (BioGRID) [PMID 35271311]; ACTR1A (BioGRID) [PMID 35831314]; ACTR1B (BioGRID) [PMID 35831314]; ADAR (BioGRID) [PMID 26344197]; ADARB1 (BioGRID) [PMID 32433965]; ADRM1 (BioGRID) [PMID 35831314]; AHCYL1 (BioGRID) [PMID 35831314]; ANKK1 (IntAct/BioGRID) [PMID 32707033]; AP2A1 (DIP) [PMID 26751641]; ARF6 (IntAct) [PMID 17353931]; ASXL3 (BioGRID) [PMID 36180891]; ATG16L1 (BioGRID) [PMID 30196744]; ATG4B (BioGRID) [PMID 35271311]; ATRX (BioGRID) [PMID 34162889]; AURKA (BioGRID) [PMID 26344197]; AXL (IntAct/BioGRID) [PMID 35384245]; B2M (IntAct) [PMID 26439010]; B3GNT2 (BioGRID) [PMID 33961781]; BAP1 (BioGRID) [PMID 35446349]; BET1 (IntAct/BioGRID) [PMID 29568061]; BIRC3 (BioGRID) [PMID 30948266].
SMC2 interacts with BMP1 (IntAct/BioGRID) [PMID 28514442, 33961781]; BRD4 (BioGRID) [PMID 31239290, 32416067]; BRD7 (BioGRID) [PMID 30940648]; BSND (BioGRID) [PMID 33961781]; BTF3 (BioGRID) [PMID 35831314]; BZW1 (BioGRID) [PMID 35831314]; C19orf38 (BioGRID) [PMID 33961781]; C19orf53 (DIP) [PMID 26751641]; C1QL4 (IntAct/BioGRID) [PMID 28514442]; C9orf78 (BioGRID) [PMID 35241646]; CAD (BioGRID) [PMID 35831314]; CAPRIN1 (HPRD) [PMID 11060040]; CAPZA2 (IntAct/BioGRID) [PMID 26496610]; CAPZB (BioGRID) [PMID 35271311]; CASP4 (IntAct/BioGRID) [PMID 17353931]; CBX5 (IntAct) [PMID 16847100]; CCAR2 (BioGRID) [PMID 22863883]; CCDC8 (BioGRID) [PMID 24711643]; CCNF (BioGRID) [PMID 36114006]; CCP110 (IntAct/BioGRID) [PMID 27173435]; CD274 (BioGRID) [PMID 36376293]; CD6 (BioGRID) [PMID 33961781]; CDC34 (BioGRID) [PMID 29564676]; CDC42 (BioGRID) [PMID 31478661]; CDC5L (IntAct/BioGRID) [PMID 20467437].
SMC2 interacts with CDK9 (BioGRID) [PMID 22863883, 27684187]; CEP152 (IntAct/BioGRID) [PMID 26638075]; CFTR (IntAct) [PMID 36012204]; CHD1 (DIP) [PMID 26751641]; CHD4 (BioGRID) [PMID 35831314]; CHEK2 (IntAct/BioGRID) [PMID 23178491]; CLP1 (HPRD) [PMID 11060040]; COMTD1 (BioGRID) [PMID 33961781]; COPB2 (DIP) [PMID 26751641]; CPSF6 (HPRD) [PMID 11060040]; CRY2 (BioGRID) [PMID 25756610]; CUL3 (BioGRID) [PMID 35563538]; CXCR4 (BioGRID) [PMID 33961781]; DCTN1 (BioGRID) [PMID 35831314]; DCTN2 (BioGRID) [PMID 35831314]; DCTN4 (BioGRID) [PMID 35831314]; DDRGK1 (BioGRID) [PMID 32807901]; DDX24 (DIP) [PMID 26751641]; DHX9 (DIP) [PMID 26751641]; DISC1 (IntAct/BioGRID) [PMID 17043677, 31413325]; DNAJA1 (BioGRID) [PMID 35831314]; DNM2 (BioGRID) [PMID 35271311]; DNMT3B (BioGRID) [PMID 15148359]; DOT1L (BioGRID) [PMID 35850772]; DPEP1 (IntAct/BioGRID) [PMID 28514442, 33961781].
SMC2 interacts with DROSHA (BioGRID) [PMID 26344197]; DVL2 (BioGRID) [PMID 36398662]; EEF1AKMT3 (BioGRID) [PMID 33961781]; EFTUD2 (BioGRID) [PMID 28515276]; EGFR (BioGRID) [PMID 23956138, 24797263]; EGLN3 (BioGRID) [PMID 26972000]; EIF6 (BioGRID) [PMID 34079125]; EML4 (BioGRID) [PMID 35831314]; EP300 (BioGRID) [PMID 33742100]; EPHA1 (IntAct/BioGRID) [PMID 28514442, 33961781]; ESR1 (BioGRID) [PMID 26166704]; ESR2 (BioGRID) [PMID 29509190]; EZH2 (BioGRID) [PMID 36517590]; FAM174A (BioGRID) [PMID 33961781]; FANCD2 (BioGRID) [PMID 31180492]; FAXC (BioGRID) [PMID 33961781]; FBXO6 (BioGRID) [PMID 22268729]; FGFR1 (IntAct/BioGRID) [PMID 35384245]; FGFR3 (IntAct/BioGRID) [PMID 35384245]; FLII (BioGRID) [PMID 35831314]; FLT1 (IntAct/BioGRID) [PMID 35384245]; FLT3 (IntAct/BioGRID) [PMID 35384245]; FLT4 (IntAct/BioGRID) [PMID 35384245]; FNBP1 (BioGRID) [PMID 35831314]; FOXB1 (IntAct/BioGRID) [PMID 25609649].
SMC2 interacts with FOXL1 (IntAct/BioGRID) [PMID 25609649]; FOXL2 (IntAct/BioGRID) [PMID 25609649]; FOXM1 (IntAct/BioGRID) [PMID 25609649]; FOXP3 (IntAct/BioGRID) [PMID 25609649]; FOXQ1 (IntAct/BioGRID) [PMID 25609649]; FOXR1 (IntAct/BioGRID) [PMID 25609649]; FOXS1 (IntAct/BioGRID) [PMID 25609649]; FZD10 (IntAct/BioGRID) [PMID 28514442]; FZR1 (BioGRID) [PMID 33306668]; GAPVD1 (BioGRID) [PMID 35831314]; GATA4 (BioGRID) [PMID 35182466]; GATAD2A (BioGRID) [PMID 33961781]; GIGYF2 (BioGRID) [PMID 35831314]; GOLGA3 (BioGRID) [PMID 35831314]; GOLGA4 (BioGRID) [PMID 35831314]; GPR135 (IntAct/BioGRID) [PMID 30021884]; GPR137B (IntAct/BioGRID) [PMID 26186194, 28514442]; GRWD1 (BioGRID) [PMID 29991511]; GSTK1 (IntAct) [PMID 17353931]; GTF2H3 (IntAct/BioGRID) [PMID 30021884]; GULP1 (IntAct/BioGRID) [PMID 21988832]; H2AC20 (BioGRID) [PMID 21633354]; H2AZ1 (IntAct/DIP/BioGRID) [PMID 21633354]; H2BC21 (BioGRID) [PMID 21633354, 35271311]; H3C13 (BioGRID) [PMID 21633354].
SMC2 interacts with H3C14 (BioGRID) [PMID 21633354]; H3C15 (BioGRID) [PMID 21633354]; H4C1 (BioGRID) [PMID 30804502]; H4C11 (BioGRID) [PMID 30804502]; H4C12 (BioGRID) [PMID 30804502]; H4C13 (BioGRID) [PMID 30804502]; H4C14 (BioGRID) [PMID 30804502]; H4C15 (BioGRID) [PMID 30804502]; H4C16 (BioGRID) [PMID 30804502]; H4C2 (BioGRID) [PMID 30804502]; H4C3 (BioGRID) [PMID 30804502]; H4C4 (BioGRID) [PMID 30804502]; H4C5 (BioGRID) [PMID 30804502]; H4C6 (BioGRID) [PMID 30804502]; H4C8 (BioGRID) [PMID 30804502]; H4C9 (BioGRID) [PMID 30804502]; HAPSTR1 (BioGRID) [PMID 35776542]; HDAC1 (BioGRID) [PMID 35831314]; HDAC2 (BioGRID) [PMID 35831314]; HECTD1 (BioGRID) [PMID 26166704, 33711283]; HEXIM1 (BioGRID) [PMID 29845934]; HLA-A (IntAct) [PMID 17353931, 26439010]; HLA-B (IntAct) [PMID 17353931]; HNF4A (BIND) [PMID 14988562]; HSPA8 (BioGRID) [PMID 32687490, 35831314].
SMC2 interacts with IFT22 (BioGRID) [PMID 33961781]; IKBKG (IntAct) [PMID 14743216]; IMPDH2 (BioGRID) [PMID 34079125]; IQGAP1 (BioGRID) [PMID 35831314]; IRF3 (IntAct/BioGRID) [PMID 25609649]; JMJD1C (IntAct/BioGRID) [PMID 30021884]; JUN (IntAct) [PMID 25609649]; KDM1A (IntAct/DIP) [PMID 26751641]; KIF14 (BioGRID) [PMID 31586073]; KIF2A (DIP) [PMID 26751641]; KIF4A (BioGRID) [PMID 35831314]; KIF4B (IntAct/BioGRID) [PMID 30021884]; KPNA2 (BioGRID) [PMID 35831314]; LARP7 (BioGRID) [PMID 26725010]; LGALS9 (BioGRID) [PMID 31995728]; LIG4 (BioGRID/HPRD) [PMID 12589063, 35831314]; LMTK3 (IntAct/BioGRID) [PMID 35384245]; LRPPRC (BioGRID) [PMID 35831314]; LRRC25 (BioGRID) [PMID 33961781]; LRRFIP1 (BioGRID) [PMID 35831314]; LRRK2 (IntAct) [PMID 31046837]; LTK (IntAct/BioGRID) [PMID 35384245]; LZTS2 (IntAct/BioGRID) [PMID 28514442]; MAD2L2 (BioGRID) [PMID 30154076]; MAP7D2 (IntAct/BioGRID) [PMID 30021884].
SMC2 interacts with MATR3 (BioGRID) [PMID 29511296, 29884807, 35831314]; MCM4 (BioGRID) [PMID 35831314]; MECOM (BioGRID) [PMID 23858473]; MEN1 (BioGRID) [PMID 35850772]; MEPCE (BioGRID) [PMID 29845934]; MEX3C (IntAct) [PMID 22863774]; MOB3C (BioGRID) [PMID 37536630]; MRE11 (HPRD) [PMID 11060040]; MSH6 (BioGRID) [PMID 35831314]; MTA2 (BioGRID) [PMID 35831314]; MTHFD1 (DIP) [PMID 26751641]; MTMR4 (BioGRID) [PMID 28675297]; MYC (IntAct/BioGRID) [PMID 17314511, 17353931, 29467282, 36708875]; MYCN (BioGRID) [PMID 35013218]; MYH10 (BioGRID) [PMID 35831314]; MYH9 (BioGRID) [PMID 35831314]; NCAPD2 (BioGRID/HPRD) [PMID 10958694, 14532007, 17268547, 22863883, 22939629, 26166704 and 2 more]; NCAPD3 (IntAct/DIP/BioGRID) [PMID 14532007, 17268547, 20622854, 26166704, 26496610]; NCAPG (IntAct/BioGRID) [PMID 11136719, 14532007, 17268547, 22863883, 22939629, 24981860 and 3 more]; NCAPG2 (DIP/BioGRID) [PMID 14532007, 17268547, 20622854, 26166704, 33961781]; NCAPH (IntAct/DIP/BioGRID) [PMID 14532007, 17268547, 21633354, 22863883, 22939629, 26166704 and 4 more]; NCAPH2 (IntAct/DIP/BioGRID) [PMID 14532007, 17268547, 20622854, 26166704, 28514442, 33961781 and 1 more]; NCL (BioGRID) [PMID 27049334]; NEK6 (IntAct) [PMID 17353931]; NEURL4 (IntAct) [PMID 29426014].
SMC2 interacts with NFATC1 (IntAct/BioGRID) [PMID 25609649]; NFKBIA (BioGRID) [PMID 32912968]; NHLRC2 (BioGRID) [PMID 31594818]; NINL (BioGRID) [PMID 26485645]; NIPSNAP2 (DIP) [PMID 26751641]; NLRP1 (BioGRID) [PMID 26344197]; NR2C2 (BioGRID) [PMID 30463901]; NTRK1 (BioGRID) [PMID 25921289]; NUDT21 (HPRD) [PMID 11060040]; P2RY6 (IntAct/BioGRID) [PMID 30833792]; PARP1 (BioGRID) [PMID 35831314]; PAXIP1 (BioGRID) [PMID 22990118]; PCBP1 (BioGRID) [PMID 35102251]; PHAX (BioGRID) [PMID 35831314]; PHB1 (BioGRID) [PMID 27025967]; PHF23 (BioGRID) [PMID 35831314]; PHF8 (BioGRID) [PMID 33010150]; PLCB4 (DIP) [PMID 26751641]; PLEC (BioGRID) [PMID 22863883]; PLEKHA4 (BioGRID) [PMID 31091453]; POLR3K (BioGRID) [PMID 33961781]; POMK (IntAct/BioGRID) [PMID 32707033]; PPP1R3D (BioGRID) [PMID 35831314]; PPP2CA (BioGRID) [PMID 35831314]; PPP2R1A (BioGRID) [PMID 35831314].
SMC2 interacts with PPP2R2A (BioGRID) [PMID 35831314]; PPP4R3A (BioGRID) [PMID 35831314]; PPP6R3 (BioGRID) [PMID 35831314]; PRDX1 (DIP) [PMID 26751641]; PRKCI (BioGRID) [PMID 35831314]; PRKCSH (BioGRID) [PMID 35831314]; PRMT1 (BioGRID) [PMID 35831314]; PRMT5 (BioGRID) [PMID 35831314]; PRPF8 (HPRD) [PMID 11060040]; PRPS2 (BioGRID) [PMID 33961781]; PSMC1 (BioGRID) [PMID 35831314]; PSMC3 (BioGRID) [PMID 35831314]; PSMC4 (IntAct/BioGRID) [PMID 28514442]; PSMC5 (BioGRID) [PMID 35831314]; PSMC6 (BioGRID) [PMID 35831314]; PSMD1 (BioGRID) [PMID 35831314]; PSMD2 (BioGRID) [PMID 35831314]; PSMD3 (BioGRID) [PMID 35831314]; PTBP1 (HPRD) [PMID 11060040]; PTEN (BioGRID) [PMID 31685992]; PTP4A3 (IntAct/BioGRID) [PMID 17353931]; PTPN11 (IntAct) [PMID 35384245]; PTPRS (BioGRID) [PMID 28675297]; RAD21 (IntAct/BioGRID) [PMID 17113138, 22145905]; RBBP4 (BioGRID) [PMID 35831314].
SMC2 interacts with RBBP7 (BioGRID) [PMID 35831314]; RBM25 (BioGRID) [PMID 35831314]; RC3H1 (BioGRID) [PMID 26170170]; RCOR1 (BioGRID) [PMID 35831314]; RFC1 (BioGRID) [PMID 26344197]; RFXANK (BioGRID) [PMID 33961781]; RIC3 (BioGRID) [PMID 26186194]; RIN3 (IntAct/BioGRID) [PMID 32552912]; RNH1 (BioGRID) [PMID 35831314]; RO60 (BioGRID) [PMID 35831314]; ROS1 (IntAct/BioGRID) [PMID 35384245]; RPA1 (BioGRID) [PMID 21504906, 24332808]; RPA2 (BioGRID) [PMID 24332808]; RPA3 (BioGRID) [PMID 24332808]; RUFY1 (BioGRID) [PMID 36282215]; RUVBL1 (BioGRID) [PMID 35831314]; RUVBL2 (BioGRID) [PMID 35831314]; SART1 (BioGRID) [PMID 35831314]; SDC2 (IntAct/BioGRID) [PMID 28514442]; SEMA4C (BioGRID) [PMID 33961781]; SERF1A (BioGRID) [PMID 33961781]; SERF1B (BioGRID) [PMID 33961781]; SF3B2 (BioGRID) [PMID 35831314]; SFPQ (DIP/HPRD) [PMID 11060040, 26751641]; SIN3A (BioGRID) [PMID 35831314].
SMC2 interacts with SIRT6 (BioGRID) [PMID 24169447]; SLC16A11 (IntAct) [PMID 28666119]; SLC4A1AP (BioGRID) [PMID 35831314]; SLCO1A2 (BioGRID) [PMID 28514442, 33961781]; SMARCA5 (BioGRID) [PMID 35831314]; SMARCB1 (IntAct) [PMID 30108113]; SMARCC1 (BioGRID) [PMID 35831314]; SMC1A (BioGRID) [PMID 22939629, 26344197]; SMC3 (IntAct/BioGRID) [PMID 26496610]; SMC4 (IntAct/DIP/BioGRID/HPRD) [PMID 9789013, 14532007, 17113138, 17268547, 20622854, 22863883 and 5 more]; SNAI1 (BioGRID) [PMID 29331416]; SNCA (BioGRID) [PMID 36634849]; SNW1 (IntAct) [PMID 20467437]; SOX2 (IntAct/BioGRID) [PMID 23667531]; SPAG9 (BioGRID) [PMID 35831314]; SPDL1 (BioGRID) [PMID 30258100]; SPINT2 (BioGRID) [PMID 26186194]; SRP54 (BioGRID) [PMID 26344197]; SRSF3 (DIP) [PMID 26751641]; STAU1 (BioGRID) [PMID 30948266]; STIP1 (BioGRID) [PMID 33239621]; STK26 (BioGRID) [PMID 35831314]; STK38L (IntAct) [PMID 30108113]; SUB1 (BioGRID) [PMID 35831314]; SUMO2 (BioGRID) [PMID 32786267].
SMC2 interacts with SUZ12 (BioGRID) [PMID 27634302]; SYNE4 (IntAct/BioGRID) [PMID 26186194, 28514442, 33961781]; TAF1 (BIND) [PMID 12808131]; TAPBP (IntAct) [PMID 26439010]; TAPBPL (IntAct) [PMID 26439010]; TEK (IntAct/BioGRID) [PMID 35384245]; TFE3 (IntAct) [PMID 17353931]; TIPARP (BioGRID) [PMID 35439318]; TJP1 (HPRD) [PMID 11060040]; TMPRSS11B (BioGRID) [PMID 34709727]; TMPRSS2 (BioGRID) [PMID 34709727]; TNFRSF10D (IntAct) [PMID 17353931]; TNFSF13B (IntAct/BioGRID) [PMID 30833792]; TRAF3IP1 (IntAct/BioGRID) [PMID 17043677, 31413325]; TRIM28 (BioGRID) [PMID 29955894]; TRIM29 (BioGRID) [PMID 26095369]; TRIM33 (BioGRID) [PMID 36261009]; TRIM52 (BioGRID) [PMID 33961781]; TRIM67 (BioGRID) [PMID 36215168]; TUBA1A (IntAct/BioGRID) [PMID 27291054, 29568061]; TUBA1B (BioGRID) [PMID 35831314]; TUBB3 (IntAct) [PMID 27291054]; TXNIP (BioGRID) [PMID 29378950]; U2AF1 (HPRD) [PMID 11060040]; U2AF2 (BioGRID/HPRD) [PMID 11060040, 35831314].
SMC2 interacts with UBE2M (BioGRID) [PMID 28581483]; UNC93B1 (IntAct/BioGRID) [PMID 30833792]; USP15 (BioGRID) [PMID 35831314]; USP47 (BioGRID) [PMID 35831314]; VIRMA (BioGRID) [PMID 29507755]; VTA1 (BioGRID) [PMID 35831314]; WDHD1 (BioGRID) [PMID 35831314]; XRCC1 (BioGRID) [PMID 35831314]; XRN2 (DIP) [PMID 26751641]; YBX1 (BioGRID) [PMID 26343856]; YWHAE (BioGRID) [PMID 23472066]; ZBTB7A (BioGRID) [PMID 26446488]; ZC3H18 (BioGRID) [PMID 29298432]; ZDHHC5 (IntAct) [PMID 31402609]; ZNF598 (BioGRID) [PMID 28685749]; ZNRD2 (BioGRID) [PMID 22863883]; ZRANB1 (BioGRID) [PMID 33853758, 35944360].
SMC2 is in a complex with DNMT3B (CORUM) [PMID 15148359]; HDAC1 (CORUM) [PMID 15148359]; KIF4A (CORUM) [PMID 15148359]; LIG4 (CORUM) [PMID 12589063]; NCAPD2 (IntAct/CORUM) [PMID 10958694, 11136719, 11250156, 14681455, 15823530, 16543152 and 3 more]; NCAPD3 (IntAct/CORUM) [PMID 14532007, 14681455, 15823530, 17268547, 21795393, 25474630]; NCAPG (IntAct/CORUM) [PMID 10958694, 11136719, 11250156, 14681455, 15823530, 16543152 and 3 more]; NCAPG2 (IntAct/CORUM) [PMID 14532007, 14681455, 15823530, 17268547, 21795393, 25474630]; NCAPH (IntAct/CORUM) [PMID 10958694, 11136719, 11250156, 14681455, 15823530, 16543152 and 3 more]; NCAPH2 (IntAct/CORUM) [PMID 14532007, 14681455, 15823530, 17268547, 21795393, 25474630]; PARP1 (CORUM) [PMID 16543152]; SIN3A (CORUM) [PMID 15148359]; SMARCA5 (CORUM) [PMID 15148359]; SMC4 (IntAct/CORUM) [PMID 9789013, 10958694, 11136719, 11250156, 12589063, 14532007 and 7 more]; XRCC1 (CORUM) [PMID 16543152].